Transcription factor: ZFP14 (ZFP14 zinc finger protein)
Species: Homo sapiens
Database: ChEA3 tissue library, retina
Content: genes co-expressed with the factor in samples of this tissue

Co-expressed genes (300):
ZNF568, ZNF529, ZNF264, BCLAF3, ZNF780B, ZNF382, ZNF549, ZNF439, DZIP3, AK9, ZNF649, ZNF791, ZNF570, ZNF546, CCDC66, ZNF418, ZNF253, TRMT9B, WDR31, ZNF780A, CCDC180, ZNF136, ZNF790, ZNF573, GPR137C,
SLC12A6, WNK3, ZNF844, CDKL5, RGPD6, ZNF441, HYDIN, ZNF624, EFCAB6, ZNF583, DNAL1, ZNF578, PPM1K, LRIG2, ZNF626, RIC3, BRWD1, DDX25, LRRC57, NEXMIF, ARIH1, ATE1, ITSN1, HACE1, SCD5,
AMY2B, TM2D3, NAPG, ICA1L, TCEANC, ZNF224, SPEF2, STARD9, SCAND2P, ZNF555, HUNK, MCF2L2, FNTA, TMED8, ZNF334, ZNF470, LINS1, CFAP70, LARGE1, IFT172, ZNF793, LRRC37A2, ARHGEF9, ZNF880, ZNF491,
LYRM7, WBP2NL, PDE4DIP, UNC80, CARF, PEX1, LLNLF-187D8.1, LRRC49, PTH2R, HYCC2, ZNF585A, ALG10B, TMEM220, SPATA7, CECR2, SOCS7, IGSF11, ZNF160, CTD-2554C21.2, TMEM67, TMEM170A, C17orf75, LRRC37A3, ZNF226, ZNF776,
CEP43, DYRK1A, TADA2A, ZNF181, SPATA6, STXBP4, ZNF814, PPFIA2, ZNF493, MUPP, C22orf39, CD47, ZMYM6, ZNF540, CC2D2A, ZNF8, ZNF234, WDR89, DPY19L2P2, ZNF709, RSKR, ZNF616, BBIP1, ZNF717, DMAC2L,
RP11-111M22.2, RNF115, DOP1A, RPS6KA6, PRDM5, CSPP1, LSAMP, AMN1, NEGR1, CCDC171, YAF2, ZNF587, PCCA, TDRD9, MYO9A, SLC35A5, TBCK, ZFP30, ARPIN, ZNF333, METTL25, FBXL20, ZNF577, YIPF4, TTLL7,
ELF2, ZNF429, ZNF527, AGO4, FGGY, ZNF737, PIK3C3, CACNA1C, MINDY2, POLI, HEMK2, ZNF840P, SLC7A14, RPS6KL1, ZNF268, ZNF609, WDR17, ZNF430, ZNF283, PCMTD2, FAM227A, GON4L, WDR7, CDH7, KIF3A,
BCO2, ZNF385C, SLC11A2, CDKL3, ZNF548, CLASP2, USP37, CCDC148, CHD6, LYST, DCDC1, KANSL1L, CDH12, METTL6, ZNF43, TAF1, ZNF431, ZNF542P, FSD1L, IFT81, ARID4A, MSI2, PIAS1, TMOD2, ZNF594,
IFT38, ZNF280D, ZBTB43, KRABD2, THUMPD1, ZNF543, ZNF254, LRRC63, ZNF329, ZNF772, KIF27, MAP3K13, ZNF285, USP33, CBFA2T2, DNAH9, ZNF419, GRIA1, AP3B2, GPM6B, ANKRD46, SECISBP2L, DET1, ZNF480, VPS54,
ADCYAP1R1, ZNF445, ZNF100, FGD4, HEATR5B, KIF1B, ZNF37A, CCDC146, AVL9, RSBN1L, ZNF44, ZNF536, DNAAF4, FAM161A, ANKRD26P3, SEPTIN7P2, ASAH2B, TTBK2, DRC8, CCDC91, TCTN2, ZNF660, ZNF37BP, ARHGAP26, ZDHHC21,
SECISBP2, ZNF606, ZNF506, CACNA1D, ANKS1B, ANKRD12, CHURC1, SNHG33, PLEKHM3, ABAT, CFAP91, ADCY10P1, ZBTB37, TBC1D32, DRC3, ZDHHC15, HINFP, EPB41L5, ZNF562, USP16, CERKL, TEX9, RYR3, NLK, RRN3P1,
CADM2, TBC1D24, LRP2BP, SLC9C2, FRMD3, SNRK, AC074141.3, RPS6KA5, CEP162, KRABD5, RP11-726G1.1, ZNF569, STRBP, ZC3H6, AC024560.3, DMXL2, N4BP2L2, ZNF663P, UBR1, ZNF614, LINC02210, CSMD1, SANBR, ZC3H12B, PLEKHA5
